cerebellar atrophy with seizures and variable developmental delay
Caenorhabditis elegans, Alliance of Genome Resources disease annotations

An autosomal recessive intellectual developmental disorder characterized by cerebellar ataxia associated with atrophy of the cerebellar vermis on brain imaging, seizures, and variable developmental delay that has material basis in homozygous or compound heterozygous mutation in the CACNA2D2 gene on chromosome 3p21.

Identifier: DOID:0070741
Synonyms: CACNA2D2-related disorder; CASVDD
Parent terms: is a autosomal recessive intellectual developmental disorder; is a epilepsy; is a Developmental Disabilities; is a primary cerebellar degeneration
Evidence codes: IEA electronic annotation

Associated genes (1):
- unc-36 (Voltage-dependent calcium channel unc-36): implicated via orthology, IEA based on CACNA2D2 (Hsa)
